pra1
Homo sapiens, Harmonizome dataset GeneRIF Biological Term Annotations

Set type: biological term
Association: gene-biological term associations from literature-supported statements describing functions of genes
Measurement: association by literature curation

Genes (9):
- C3 (complement C3)
- CFH (complement factor H)
- CTNNB1 (catenin beta 1)
- FHL1 (four and a half LIM domains 1)
- LEF1 (lymphoid enhancer binding factor 1)
- NDRG2 (NDRG family member 2)
- PLG (plasminogen)
- RABAC1 (Rab acceptor 1)
- SNCA (synuclein alpha)
